# APPL1

Organism: Homo sapiens
Source: miEAA, miRTarBase mature

microRNAs (34):
hsa-let-7b-5p, hsa-let-7e-5p, hsa-miR-1250-3p, hsa-miR-1296-5p, hsa-miR-192-5p, hsa-miR-21-5p, hsa-miR-215-5p, hsa-miR-24-3p, hsa-miR-2909, hsa-miR-3148, hsa-miR-3164, hsa-miR-32-5p, hsa-miR-324-3p, hsa-miR-335-3p, hsa-miR-340-5p, hsa-miR-3609, hsa-miR-423-3p, hsa-miR-4284, hsa-miR-4512, hsa-miR-526b-5p, hsa-miR-548ah-5p, hsa-miR-564, hsa-miR-5696, hsa-miR-579-3p, hsa-miR-664b-3p,
hsa-miR-6781-5p, hsa-miR-6820-3p, hsa-miR-6895-5p, hsa-miR-7160-3p, hsa-miR-7977, hsa-miR-877-3p, hsa-miR-92a-3p, hsa-miR-92b-3p, hsa-miR-96-5p
